Organism: Mus musculus
Source: CellMarker 2.0
Tissue: Embryo
Condition: normal

Marker genes (4):
- CXCR: review (PMID 34328174)
- Cxcr4 (C-X-C motif chemokine receptor 4): review (PMID 34928315)
- Foxa2 (forkhead box A2): experiment (PMID 35364010); review (PMID 34328174)
- Sox17 (SRY (sex determining region Y)-box 17): review (PMID 34328174)

Cell type: Endodermal cell, Embryo
Cell Ontology: CL:0000223
Papers: The evolutionary acquisition and mode of functions of promoter-associated non-coding RNAs (pancRNAs) for mammalian development. Essays in biochemistry 2021 (PMID 34328174) | Modeling human yolk sac hematopoiesis with pluripotent stem cells. The Journal of experimental medicine 2021 (PMID 34928315) | GP2-enriched pancreatic progenitors give rise to functional beta cells in vivo and eliminate the risk of teratoma formation. Stem cell reports 2022 (PMID 35364010)
